Severe Dengue
Homo sapiens, Enrichr library DisGeNET

Set type: genes associated with a disease
Resource: https://www.disgenet.org

Genes (57):
CCL2 CD14 CD209 CLEC5A CTLA4 CXCL8 EPHB2 GATA3 GPT HLA-A HLA-DPB1 HLA-DRB1 ICAM1 IFNA1 IFNA13 IL10 IL17A IL17D IL17F IL18 IL1B IL1RN IL22 IL33R IL6
JAK1 LTA MAPK1 MICB MIR150 MPZ NLRP3 NR0B1 OLFM4 OSBPL10 PF4 PLCE1 PMP22 PRH2 RBFOX1 RBM45 RP1 RXRA SENP8 SOCS1 TAP1 THBD TIRAP TLR1 TLR3
TLR4 TLR7 TNF TNFRSF10A TPM4 VCAM1 VEGFA
